Organism: Gallus gallus
Source: Gene Ontology annotations
Aspect: biological process
Evidence codes: IEA electronic annotation

Genes annotated directly (3):
- RIOK3 (RIO kinase 3): involved in, IEA
- DHX58 (DExH-box helicase 58): involved in, IEA
- C1QBP (complement C1q binding protein): involved in, IEA

GO term: negative regulation of MDA-5 signaling pathway
Any process that stops, prevents, or reduces the frequency, rate or extent of the series of the MDA-5 signaling pathway.
Identifier: GO:0039534
Synonyms: negative regulation of IFIH1 signaling pathway; negative regulation of MDA-5 signalling pathway; negative regulation of MDA5 signaling pathway; negative regulation of melanoma differentiation-associated gene 5 signaling pathway
Parent terms: is a negative regulation of cytoplasmic pattern recognition receptor signaling pathway; is a regulation of MDA-5 signaling pathway
Regulates: negatively regulates MDA-5 signaling pathway
